# Mitochondrial DNA depletion syndrome, encephalomyopathic form with variable craniofacial anomalies

Organism: Homo sapiens
Source: Orphanet rare diseases and associated genes

A rare mitochondrial DNA depletion syndrome characterized by congenital or early-onset lactic acidosis, hypotonia, and severe global developmental delay with feeding difficulties and failure to thrive. It is frequently associated with variable dysmorphic facial features. Additional manifestations include seizures, movement disorders, and cardiac and ophthalmologic anomalies, among others. Brain imaging may show generalized atrophy and white matter abnormalities.

Associated genes (1):
- FBXL4 (F-box and leucine rich repeat protein 4): disease-causing germline mutation(s) (loss of function), PMID:23993193 PMID:23993194

Identifier: ORPHA:369897
Parent terms: is a Mitochondrial DNA depletion syndrome, encephalomyopathic form
